Disease: congenital disorder of glycosylation Ip
Species: Homo sapiens
Database: Alliance of Genome Resources disease annotations
Description: A congenital disorder of glycosylation I that is characterized by facial dysmorphism (microcephaly, high forehead, low posterior hairline, strabismus), hypotonia, failure to thrive, intractable seizures, developmental delay, persistent vomiting and gastric bleeding and has material basis in homozygous or compound heterozygous mutation in the ALG11 gene on chromosome 13q14.
Identifier: DOID:0080567
Synonyms: ALG11-congenital disorder of glycosylation; CDG1P; congenital disorder of glycosylation 1p; congenital disorder of glycosylation, type 1P; congenital disorder of glycosylation, type Ip
Parent terms: is a congenital disorder of glycosylation type I; is a autosomal recessive disease
Evidence codes: IAGP association of genotype and phenotype

Associated genes (1):
- ALG11 (ALG11 alpha-1,2-mannosyltransferase): implicated, IAGP
